# negative regulation of antibacterial peptide biosynthetic process

Organism: Homo sapiens
Source: Gene Ontology annotations
Aspect: biological process
Evidence codes: IEA electronic annotation

Any process that stops, prevents, or reduces the frequency, rate, or extent of antibacterial peptide biosynthesis.

Genes annotated directly (1):
- SPINK5 (serine peptidase inhibitor Kazal type 5): involved in, IEA

Identifier: GO:0002809
Synonyms: down regulation of antibacterial peptide biosynthetic process; down-regulation of antibacterial peptide biosynthetic process; downregulation of antibacterial peptide biosynthetic process
Parent terms: is a negative regulation of antibacterial peptide production; is a negative regulation of antimicrobial peptide biosynthetic process; is a regulation of antibacterial peptide biosynthetic process
Regulates: negatively regulates antibacterial peptide biosynthetic process
